protein binding (part 23 of 61)
Homo sapiens, Gene Ontology annotations

Binding to a protein.

Identifier: GO:0005515
Synonyms: protein amino acid binding
Parent terms: is a binding
Child terms with annotated genes: SNARE binding (98); opsonin binding (21); complement binding (25); farnesylated protein binding (1); G-protein alpha-subunit binding (31); fibronectin binding (29); p53 binding (71); opsin binding (5); dystroglycan binding (12); signaling receptor binding (1356); calmodulin binding (123); lamin binding (17); profilin binding (12); beta-catenin binding (105); cytoskeletal protein binding (962); transcription factor binding (592); Wnt-protein binding (31); growth factor binding (128); enzyme binding (2112); protein domain specific binding (603); cytokine binding (142); clathrin binding (47); cyclin binding (32); hemoglobin binding (9); GTP-dependent protein binding (24); beta-2-microglobulin binding (11); kininogen binding (2); heat shock protein binding (133); translation initiation factor binding (33); G-protein beta-subunit binding (24); G-protein gamma-subunit binding (2); haptoglobin binding (2); ubiquitin-like protein binding (112); copper-dependent protein binding (2); GTPase activating protein binding (12); apolipoprotein binding (18); very-low-density lipoprotein particle binding (5); inhibin binding (4); nodal binding (6); co-receptor binding (13); histone binding (172); identical protein binding (2226); X11-like protein binding (1); ATP-dependent protein binding (7); SMC family protein binding (1); laminin binding (25); proteoglycan binding (40); angiostatin binding (4); phosphatidylinositol 3-kinase binding (27); insulin binding (5); insulin receptor substrate binding (13); transmembrane transporter binding (148); S100 protein binding (14); alpha-catenin binding (11); gamma-catenin binding (12); dynein light chain binding (9); dynein heavy chain binding (14); dynein intermediate chain binding (37); TRAIL binding (5); SMAD binding (79)
Aspect: molecular function
Further genes annotated only to more specific terms: 1014
Evidence codes: IDA direct assay; IMP mutant phenotype; IPI physical interaction; ISS sequence or structural similarity; TAS traceable author statement

Genes annotated directly, continued:
- MRPS15: enables, IPI with PTCD3 PMID:19427859; IPI with MRPS27 PMID:22841715; IPI with MRPS27 PMID:28514442; IPI with MRPS27 PMID:33961781; 2 more
- DGAT2: enables, IPI with SLC27A1 PMID:30970241
- KLHL12 (kelch like family member 12): enables, IPI with KLHL2 PMID:16189514; IPI with BAG6 PMID:16189514; IPI with SNX20 PMID:16189514; IPI with LNX1 PMID:16189514; 91 more
- ALG10B: enables, IPI with CD79A PMID:32296183; IPI with SHISAL1 PMID:32296183
- MEP1A (meprin A subunit alpha): enables, IPI with MMP9 PMID:23123160; IPI with MEP1B PMID:9288916
- NAGK: enables, IPI with LNX1 PMID:16189514; IPI with DACH1 PMID:16189514; IPI with DACH1 PMID:21516116; IPI with UniProtKB:B2R7W0 PMID:25416956; 24 more
- ELN: enables, IPI with UniProtKB:Q9WVH8 PMID:11805834; IPI with FBN1 PMID:15790312; IPI with FBLN5 PMID:15790312; IPI with EFEMP2 PMID:16478991; 6 more
- KLHDC7B: enables, IPI with UniProtKB:B7ZLY0 PMID:32296183; IPI with BHLHE40 PMID:32296183; IPI with TBX6 PMID:32296183; IPI with LIMS4 PMID:32296183; 19 more
- CADM4: enables, IPI with TSPAN16 PMID:33961781
- TYW1B: enables, IPI with TAS2R19 PMID:32296183
- LCMT1: enables, IPI with FXR2 PMID:16189514
- NCOR2 (nuclear receptor corepressor 2): enables, IPI with ARNT PMID:10395741; IPI with AHR PMID:10395741; IPI with RBPJ PMID:10713164; IPI with SNW1 PMID:10713164; 38 more
- TMBIM6: enables, IPI with ODF4 PMID:28514442; IPI with C5orf46 PMID:28514442; IPI with RNF185 PMID:28514442; IPI with PSEN1 PMID:30559186; 67 more
- ZNF776: enables, IPI with KRTAP10-6 PMID:32296183
- GSKIP: enables, IPI with PRKAR2A, PRKAR2B, GSK3B PMID:20007971; IPI with GSK3A PMID:20368287; IPI with GSK3A PMID:23602568; IPI with GSK3B PMID:25920809; 4 more
- LHFPL3: enables, IPI with TNFSF14 PMID:32296183; IPI with PIGP PMID:32296183; IPI with RNF24 PMID:32296183
- HSD17B11: enables, IPI with TMEM120B PMID:32296183; IPI with STX7 PMID:32296183; IPI with PRAF2 PMID:32296183; IPI with SEC22B PMID:32296183; 57 more
- TIMP2: enables, IPI with MMP2 PMID:12032297; IPI with MMP14 PMID:24112707; IPI with MMP2 PMID:28514442; IPI with UBQLN2 PMID:32296183; 3 more
- CBX4: enables, IPI with RNF2 PMID:16169070; IPI with UniProtKB:P35226 PMID:17332741; IPI with CBX8 PMID:17332741; IPI with UniProtKB:O88509 PMID:18567530; 41 more
- GPBAR1: enables, IPI with HSPA9 PMID:31978385; IPI with RAMP2 (occurs in plasma membrane) PMID:39083597
- PLGRKT: enables, IPI with EEF1G PMID:25416956
- ZNF860: enables, IPI with KRTAP10-9 PMID:32296183; IPI with CEP70 PMID:32296183
- THSD7A (thrombospondin type 1 domain containing 7A): enables, IPI with CD33 PMID:32296183; IPI with COMT PMID:32296183; IPI with AQP6 PMID:32296183; IPI with ARL13B PMID:32296183; 8 more
- NFKBIA: enables, IPI with RELA (occurs in cytoplasm) PMID:10498867; IPI with CHUK PMID:10733566; IPI with UniProtKB:Q60680-2 PMID:10733566; IPI with FBXW11 PMID:12482991; 104 more
- EDEM1: enables, IPI with DERL3 PMID:16449189; IPI with DERL2 PMID:16449189; IPI with SEL1L PMID:19524542; IPI with RHO PMID:19934218
- LRRN1: enables, IPI with TRAF1 PMID:32296183
- THG1L: enables, IPI with TERF1 PMID:21044950; IPI with MFN2 PMID:25008184; IPI with MFN1 PMID:25008184; IPI with SDCBP PMID:25416956; 3 more
- DPY19L4: enables, IPI with SLC10A7 PMID:28514442; IPI with SLC10A7 PMID:33961781; IPI with SLC10A7 PMID:40355756
- IL7R: enables, IPI with IL7 PMID:19141282; IPI with TMEM120B PMID:32296183; IPI with VAMP5 PMID:32296183; IPI with APOL3 PMID:32296183; 10 more
- ATP1B3: enables, IPI with STOM PMID:32296183; IPI with SMAGP PMID:32296183; IPI with CTXN3 PMID:32296183; IPI with TMEM98 PMID:32296183
- CAVIN1: enables, IPI with LIPE PMID:17026959; IPI with CAVIN2 PMID:19525939; IPI with CAV3 PMID:19726876; IPI with CAV1 PMID:19726876; 32 more
- LINC00482: enables, IPI with RBPMS PMID:25416956
- BASP1: enables, IPI with LITAF PMID:32814053
- PCDHB12: enables, IPI with KRT19 PMID:32296183; IPI with CCDC172 PMID:32296183; IPI with H2BC17 PMID:32296183; IPI with EMC2 PMID:32296183; 4 more
- PAX3: enables, IPI with POU3F2 PMID:11029584; IPI with SOX10 PMID:11029584; IPI with IPO13 PMID:32296183; IPI with KRTAP6-2 PMID:32296183; 1 more
- F10: enables, IPI with SERPINA10 PMID:20427285; IPI with NOTCH2NLC PMID:32296183; IPI with UBQLN2 PMID:32296183; IPI with SERPINA5 PMID:6323392
- TMPPE: enables, IPI with UniProtKB:A5PKU2 PMID:32296183; IPI with ASGR2 PMID:32296183; IPI with MS4A1 PMID:32296183; IPI with CD79A PMID:32296183; 31 more
- CDCA4: enables, IPI with SUV39H1 PMID:23455924; IPI with KDM1A PMID:23455924; IPI with PRMT6 PMID:23455924; IPI with SUV39H2 PMID:23455924; 17 more
- SLC22A17: enables, IPI with P4HB PMID:32814053
- LRRC20: enables, IPI with ZBED1 PMID:25416956; IPI with TOM1 PMID:32296183; IPI with ZBED1 PMID:32296183
- CT55: enables, IPI with KIAA0753 PMID:25416956; IPI with TXLNB PMID:25416956; IPI with TXLNB PMID:31515488; IPI with MBD3 PMID:32296183; 29 more
- CERK: enables, IPI with ALAS1 PMID:25416956; IPI with MTUS2 PMID:25416956; IPI with NOTCH2NLA PMID:25416956; IPI with CYSRT1 PMID:32296183; 15 more
- IL17A: enables, IPI with IL17RA PMID:23695682; IPI with DPH2 PMID:25416956; IPI with IL17RA PMID:28514442; IPI with IL17RC PMID:28827714; 5 more
- TLR2: enables, IPI with TOLLIP PMID:11441107; IPI with UniProtKB:P9WK61 PMID:12594264; IPI with TRIP6 PMID:15657077; IPI with TLR10 PMID:15728506; 20 more
- GLUD1: enables, IPI with SIRT4 PMID:16959573; IPI with GLUD2 PMID:28514442; IPI with KLHL22 PMID:28514442; IPI with GLUD2 PMID:33961781; 3 more
- OLFM2: enables, IPI with SRF PMID:25298399; IPI with NOTCH2NLC PMID:32296183; IPI with KRTAP1-3 PMID:32296183
- TMX2: enables, IPI with ATP2A2 PMID:31735293; IPI with CANX PMID:31735293; IPI with MGLL PMID:32296183; IPI with TSNARE1 PMID:32296183; 152 more
- ZNG1A: enables, IPI with ZMYND19 PMID:32296183; IPI with SSX3 PMID:32296183; IPI with ERN1 PMID:32814053; IPI with FOS PMID:32814053; 4 more
- GRB14: enables, IPI with TRIM27 PMID:32296183; IPI with GOLGA2 PMID:32296183
- SIGLECL1: enables, IPI with APOD PMID:32296183; IPI with EMP3 PMID:32296183; IPI with C3orf52 PMID:32296183; IPI with C3orf52 PMID:33961781
- YTHDC2: enables, IPI with IRF4 PMID:21903422; IPI with UniProtKB:Q99J34 PMID:21903422; IPI with UniProtKB:A2AG06 PMID:26742488; IPI with XRN1 PMID:29033321
- RAB31: enables, IPI with APPL2 PMID:23055524; IPI with ALS2CL PMID:32296183; IPI with CALR PMID:32814053; IPI with DLST PMID:32814053; 1 more
- ANKIB1: enables, IPI with NR4A1 PMID:20195357
- CFTR: enables, IPI with GOPC PMID:11707463; IPI with NHERF2 PMID:12369822; IPI with NHERF1 PMID:12471024; IPI with CLCN3 (occurs in cytoplasm) PMID:12471024; 346 more
- SPG7 (SPG7 matrix AAA peptidase subunit, paraplegin): enables, IPI with AFG3L2 PMID:14623864; IPI with MDFI PMID:16189514; IPI with MTUS2 PMID:21516116; IPI with PNMA1 PMID:21516116; 23 more
- CCL19: enables, IPI with TNFAIP6 PMID:27044744; IPI with UniProtKB:Q6FHY5 PMID:32296183
- CRYGC: enables, IPI with CRYAA PMID:11700327; IPI with CRYAB PMID:11700327; IPI with CRYAA PMID:12601044; IPI with CRYAB PMID:12601044; 4 more
- FSCN1: enables, IPI with YWHAZ PMID:15161933; IPI with MLH1 PMID:20603015; IPI with YWHAZ PMID:20603015; IPI with FANCD2 (occurs in nucleus) PMID:20603015; 1 more
- HMGB4: enables, IPI with KRTAP12-4 PMID:25416956; IPI with CEP70 PMID:25416956; IPI with CEP70 PMID:32296183
- UBXN7 (UBX domain protein 7): enables, IPI with VCP PMID:18775313; IPI with CUL1 PMID:18775313; IPI with CUL2 PMID:18775313; IPI with CUL3 PMID:18775313; 31 more
- IMPDH2: enables, IPI with APIP PMID:25416956; IPI with CPLANE2 PMID:25416956; IPI with CLOCK PMID:28985504; IPI with AGR2 PMID:32296183; 7 more
- EIF4E: enables, IPI with EIF4EBP1 PMID:10772338; IPI with EIF4ENIF1 PMID:10856257; IPI with PML PMID:11500381; IPI with UniProtKB:P18541 PMID:11575918; 99 more
- KLHL2 (kelch like family member 2): enables, IPI with KLHL12 PMID:16189514; IPI with CUL3 PMID:21145461; IPI with KLHL12 PMID:21516116; IPI with ZFP36 PMID:21784977; 44 more
- FAM209A: enables, IPI with UBASH3B PMID:28514442; IPI with MGLL PMID:32296183; IPI with TMEM72 PMID:32296183; IPI with TMEM218 PMID:32296183; 225 more
- TUBB4B: enables, IPI with LRRK2 PMID:24275654; IPI with LRRK2 PMID:31046837; IPI with GRID2IP PMID:36115835; IPI with MPDZ PMID:36115835; 20 more
- HECTD3: enables, IPI with TRIOBP PMID:18194665; IPI with PPL PMID:32296183; IPI with GSN PMID:32814053; IPI with FGFR3 PMID:32814053; 3 more
- BLOC1S5: enables, IPI with BLOC1S6 PMID:12191018; IPI with BLOC1S2 (occurs in BLOC-1 complex) PMID:15102850; IPI with DTNBP1 (occurs in BLOC-1 complex) PMID:15102850; IPI with DTNBP1 (occurs in BLOC-1 complex) PMID:22203680; 13 more
- SLC13A2: enables, IPI with GJA8 PMID:32296183; IPI with CREB3L1 PMID:32296183; IPI with WFS1 PMID:32814053
- EDN1: enables, IPI with UniProtKB:B0L3A2 PMID:17446437; IPI with EDNRB PMID:23597562; IPI with EDNRA PMID:23597562
- WDR76 (WD repeat domain 76): enables, IPI with CBX5 PMID:27248496; IPI with CBX1 PMID:27248496; IPI with CBX3 PMID:27248496
- APOBEC1: enables, IPI with A1CF PMID:10669759; IPI with RBM47 PMID:24916387; IPI with NOTO PMID:32296183; IPI with HNRNPF PMID:32296183; 6 more
- PCGF5: enables, IPI with UniProtKB:Q2GHU2 PMID:19273555; IPI with CBX8 PMID:21282530; IPI with RING1 PMID:22493164; IPI with RNF2 PMID:22493164; 20 more
- B4GALT5: enables, IPI with HSPA13 PMID:28514442; IPI with HSPA13 PMID:33961781
- TNNI2 (troponin I2, fast skeletal type): enables, IPI with ESRRA PMID:18331830; IPI with TNNC1 PMID:24333682; IPI with ESRRA PMID:32296183; IPI with TNNT1 PMID:32296183; 9 more
- PNMA6A: enables, IPI with PNMA1 PMID:16169070; IPI with PNMA1 PMID:25416956; IPI with CRX PMID:32296183; IPI with DNAAF19 PMID:32296183; 4 more
- NR1D2: enables, IPI with ZNHIT1 PMID:17892483; IPI with HDAC1 PMID:17996965; IPI with KAT5 PMID:17996965; IPI with PRMT6 PMID:23455924; 17 more
- DUX1: enables, IPI with DES PMID:26816005
- AMPD3: enables, IPI with HSP90AB1 PMID:25910212; IPI with AMPD1 PMID:32296183; IPI with KCNIP1 PMID:32296183
- LHFPL2: enables, IPI with GAST PMID:32296183; IPI with GJB1 PMID:32296183; IPI with GJA5 PMID:32296183; IPI with SCARF1 PMID:32296183; 6 more
- BMP10: enables, IPI with ACVRL1 PMID:17068149; IPI with TCAP PMID:17921333; IPI with FBN1 PMID:18339631; IPI with FBN2 PMID:18339631; 54 more
- SLC35D3: enables, IPI with GPCPD1 PMID:28514442; IPI with GPCPD1 PMID:33961781; IPI with GPCPD1 PMID:40355756
- RNF169 (ring finger protein 169): enables, IPI with HSF2BP PMID:32296183; IPI with GOLGA2 PMID:32296183; IPI with UniProtKB:Q4G0R1 PMID:32296183; IPI with CEP70 PMID:32296183; 1 more
- MCF2: enables, IPI with NME1 PMID:18470881; IPI with NME1 (occurs in ruffle membrane) PMID:18470881
- PAQR8 (progestin and adipoQ receptor family member 8): enables, IPI with LEPROTL1 PMID:32296183; IPI with MPP1 PMID:32296183; IPI with EHHADH PMID:32296183
- UBQLN1: enables, IPI with PSEN1 PMID:11076969; IPI with P4HB PMID:12095988; IPI with PSMD3 PMID:15147878; IPI with PSMD4 PMID:15147878; 387 more
- SERGEF: enables, IPI with EXOC2 PMID:12459492; IPI with DPH3 PMID:14980502; IPI with KDM1A PMID:23455924; IPI with PRMT6 PMID:23455924; 7 more
- KIF2C: enables, IPI with CENPH PMID:11092768; IPI with MAPRE1 PMID:19543227; IPI with MTUS2 PMID:19543227; IPI with MAPRE1 PMID:19632184; 6 more
- SNX17: enables, IPI with SELP PMID:11237770; IPI with UniProtKB:Q6S5J6 PMID:16712798; IPI with NCK1 PMID:17474147; IPI with PLCG1 PMID:17474147; 7 more
- ITIH6: enables, IPI with SMIM29 PMID:32296183; IPI with TLX3 PMID:32296183; IPI with VENTX PMID:32296183; IPI with EVX2 PMID:32296183; 4 more
- EIF2S3 (eukaryotic translation initiation factor 2 subunit gamma): enables, IPI with EIF2S1 PMID:16288713; IPI with EIF2S2 PMID:16288713; IPI with EIF2S2 PMID:28514442; IPI with EIF2S1 PMID:29599213; 36 more
- ATP13A1 (ATPase 13A1): enables, IPI with GLP1R PMID:23864651; IPI with GPR42 PMID:32296183; IPI with FFAR2 PMID:32296183; IPI with CXCR2 PMID:32296183; 25 more
- RAB3GAP2: enables, IPI with LMAN1 PMID:22337587
- GPR156: enables, IPI with RAMP1 (occurs in plasma membrane) PMID:39083597; IPI with RAMP2 (occurs in plasma membrane) PMID:39083597; IPI with RAMP3 (occurs in plasma membrane) PMID:39083597
- PTPN11: enables, IPI with CD33 PMID:10206955; IPI with CD300A (occurs in natural killer cell) PMID:10540326; IPI with EPHA2 PMID:10655584; IPI with UniProtKB:P35570 PMID:10660596; 102 more
- RSBN1: enables, IPI with MPDZ PMID:36115835; IPI with TJP1 PMID:36115835; IPI with IL16 PMID:36115835; IPI with PDZK1 PMID:36115835; 10 more
- LDHA: enables, IPI with LDHB PMID:21988832; IPI with HSPA8 PMID:23523103; IPI with LDHB PMID:25416956; IPI with MAPK10 PMID:25416956; 13 more
- STX18: enables, IPI with USE1 PMID:15029241; IPI with BNIP1 PMID:15272311; IPI with SEC22B PMID:19369418; IPI with USE1 PMID:19369418; 8 more
- PIMREG: enables, IPI with PICALM PMID:16491119; IPI with PRNP (occurs in nucleus) PMID:18482256; IPI with CCNDBP1 PMID:25416956; IPI with TRIM27 PMID:25416956; 23 more
- PARVG: enables, IPI with MEOX2 PMID:25416956; IPI with REL PMID:25416956; IPI with TLE5 PMID:25416956; IPI with ILK PMID:25416956; 34 more
- ASB2: enables, IPI with CUL5 PMID:16325183; IPI with JAK2 PMID:21119685; IPI with SKP2 PMID:21119685; IPI with ELOC PMID:21119685; 2 more
- CACFD1: enables, IPI with LDAF1 PMID:21516116; IPI with LDAF1 PMID:25416956; IPI with RBFA PMID:32296183; IPI with MTERF3 PMID:32296183; 5 more
- KIAA1671 (KIAA1671): enables, IPI with MDM2 PMID:35044719
- MPC1L: enables, IPI with MPC2 PMID:35278701
- UIMC1: enables, IPI with UniProtKB:Q64249 PMID:12080054; IPI with UniProtKB:Q8CEE0 PMID:12954732; IPI with BRCA1 PMID:17525340; IPI with ABRAXAS1 PMID:17525340; 19 more
- IL23R: enables, IPI with UniProtKB:Q62120 PMID:12023369; IPI with IL23A PMID:12023369; IPI with C1D PMID:25416956
- SETMAR: enables, IPI with TOP2A PMID:19390626; IPI with PCNA PMID:20457750; IPI with SETMAR PMID:20521842; IPI with UniProtKB:Q8BTF7 PMID:20620605; 2 more
- CFL1: enables, IPI with YWHAZ PMID:12361576; IPI with YWHAZ PMID:15161933; IPI with UniProtKB:P27958-PRO_0000037566 PMID:15846844; IPI with ACTB PMID:16189514; 29 more
- ZNF180: enables, IPI with KRTAP10-7 PMID:25416956; IPI with KIFC3 PMID:25416956; IPI with NDEL1 PMID:25416956; IPI with NDEL1 PMID:31413325; 14 more
- FCGR2B (Fc gamma receptor IIb): enables, IPI with INPP5D PMID:10382761; IPI with UniProtKB:P01857 PMID:11567028; IPI with NCK1 PMID:17474147; IPI with PLCG1 PMID:17474147; 6 more
- GUCA2B: enables, IPI with UBQLN2 PMID:32296183; IPI with UBQLN1 PMID:32296183
- LRRC47: enables, IPI with UniProtKB:P04591-PRO_0000038596 PMID:22190034
- CHD8: enables, IPI with WDR5 PMID:15960975; IPI with ZNF143 PMID:17938208; IPI with WDR5 PMID:18378692; IPI with WDR5 PMID:20085832; 7 more
- SEC61A2: enables, IPI with SEC61B (occurs in nucleus) PMID:30021884; IPI with SEC61B (occurs in nucleus) PMID:35271311
- PTPRC: enables, IPI with LCK PMID:10369126; IPI with LGALS1 PMID:10369126; IPI with SKAP1 PMID:11909961; IPI with CTNNB1 PMID:12370829; 13 more
- ERCC6: enables, IPI with XAB2 PMID:10944529; IPI with PARP1 PMID:16107709; IPI with ERCC5 PMID:16246722; IPI with ABL1 (occurs in nucleus) PMID:17626041; 42 more
- CD14 (CD14 molecule): enables, IPI with TLR2, CD36, TLR6 PMID:16880211; IPI with TLR2, TLR1 PMID:16880211; IPI with FSTL1 PMID:20860622; IPI with FSTL1 PMID:22265692; 1 more
- ZNF177: enables, IPI with UniProtKB:J3JSM9 PMID:25416956; IPI with UniProtKB:A0A087WZT3 PMID:32296183; IPI with PRKAB2 PMID:32296183; IPI with SNAPC5 PMID:32296183; 13 more
- FOLH1 (folate hydrolase 1): enables, IPI with C3orf52 PMID:32296183
- ADAP2: enables, IPI with IKBKG PMID:20098747
- SNRNP27 (small nuclear ribonucleoprotein U4/U6.U5 subunit 27): enables, IPI with SRPK2 PMID:22365833; IPI with CHERP PMID:22365833; IPI with SRPK2 PMID:23602568; IPI with SRPK2 PMID:25416956
- FBXO28: enables, IPI with TRAF2 PMID:16189514; IPI with GOLGA2 PMID:21516116; IPI with SKP1 PMID:22632967; IPI with SKP1 PMID:25416956; 37 more
- UNC93A: enables, IPI with CDIPT PMID:32296183; IPI with SYNGR1 PMID:32296183; IPI with ABHD16A PMID:32296183; IPI with UniProtKB:P13236 PMID:32296183; 36 more
- HTR1E: enables, IPI with MEOX2 PMID:25416956; IPI with ATP5F1B PMID:28514442; IPI with OPTN PMID:32814053; IPI with ATP5F1B PMID:33961781; 2 more
- DPEP1: enables, IPI with KIFBP PMID:16189514; IPI with APPBP2 PMID:25416956; IPI with ACADS PMID:28514442; IPI with ACADS PMID:33961781
- TSPAN5: enables, IPI with ADAM10 (occurs in cell surface) PMID:23091066; IPI with ADAM10 (occurs in cell surface) PMID:26686862; IPI with ADAM10 PMID:31792032; IPI with ADAM10 (occurs in cell surface) PMID:33961781
- PDE3B: enables, IPI with YWHAB PMID:17255105; IPI with YWHAH PMID:17255105; IPI with RAPGEF3 PMID:21393242; IPI with PIK3CG PMID:21393242; 3 more
- ZNF133: enables, IPI with FOS PMID:20195357; IPI with KRTAP10-7 PMID:25416956
- CHST1: enables, IPI with STOM PMID:32296183; IPI with GPX8 PMID:32296183
- SEPTIN10: enables, IPI with SEPTIN7 PMID:25416956; IPI with SEPTIN5 PMID:25416956; IPI with SEPTIN7 (occurs in nucleus) PMID:30021884; IPI with SEPTIN7 (occurs in nucleus) PMID:33961781; 2 more
- REEP3: enables, IPI with SFN PMID:15778465; IPI with C3orf52 PMID:32296183; IPI with SFN PMID:36931259
- GPR52 (G protein-coupled receptor 52): enables, IPI with ATN1 PMID:32814053
- VPS37D: enables, IPI with ARMC7 PMID:32296183
- SPANXD: enables, IPI with SETBP1 PMID:25416956; IPI with FLNA PMID:32296183; IPI with SETBP1 PMID:32296183
- MYLK4: enables, IPI with HSP90AB1 PMID:22939624; IPI with HSP90AB1 PMID:28514442; IPI with HSP90AB1 PMID:32707033; IPI with HSP90AB1 PMID:33961781
- MANBAL: enables, IPI with UBQLN1 PMID:25416956; IPI with CATSPERH PMID:32296183; IPI with MPDU1 PMID:32296183; IPI with SCRG1 PMID:32296183; 16 more
- TRAPPC2L: enables, IPI with TRAPPC3 PMID:16189514; IPI with TRAPPC13 PMID:21453443; IPI with TRAPPC3 PMID:21453443; IPI with TRAPPC8 PMID:21453443; 33 more
- HOXC8: enables, IPI with UniProtKB:A2RRN7 PMID:32296183; IPI with GOLGA6L9 PMID:32296183; IPI with METTL15 PMID:32296183; IPI with CYSRT1 PMID:32296183; 87 more
- TCF7L1: enables, IPI with DAZAP2 PMID:19304756
- DCAF5: enables, IPI with CUL4A, DDB1 PMID:16949367; IPI with DDB1 PMID:19966799; IPI with DNMT1 PMID:29691401; IPI with L3MBTL3 PMID:29691401; 1 more
- TMEM91: enables, IPI with UPK1B PMID:32296183
- CAGE1 (cancer antigen 1): enables, IPI with TPM1 PMID:25416956; IPI with MPPED2 PMID:25416956; IPI with TXLNB PMID:25416956; IPI with HAUS1 PMID:25416956; 10 more
- DRD3: enables, IPI with FLNA PMID:10692483; IPI with PALM PMID:16386234; IPI with UniProtKB:P18901 PMID:18424554; IPI with FLNA PMID:26460884
- NPY1R: enables, IPI with PYY PMID:23597562
- KRTAP6-1: enables, IPI with UniProtKB:A0A087WSW0 PMID:32296183; IPI with FCHO1 PMID:32296183; IPI with ZBTB32 PMID:32296183; IPI with VPS37C PMID:32296183; 83 more
- CCM2: enables, IPI with KRIT1 PMID:16037064; IPI with KRIT1 PMID:17657516; IPI with PDCD10 PMID:17657516; IPI with PDCD10 PMID:20489202; 19 more
- PDE9A: enables, IPI with TRIM32 PMID:16189514; IPI with TRIM32 PMID:19060904; IPI with BAG3 PMID:25416956; IPI with LMO2 PMID:25416956; 46 more
- SH3GL1: enables, IPI with SH3GL2 PMID:16115810; IPI with SH3GL3 PMID:16115810; IPI with DPPA4 PMID:16169070; IPI with SH3GL3 PMID:16169070; 38 more
- C6: enables, IPI with NCK1 PMID:17474147
- MAB21L2: enables, IPI with GOLGA2 PMID:25416956; IPI with CCDC102B PMID:25416956; IPI with KRT40 PMID:25416956; IPI with PNMA1 PMID:25416956; 9 more
- CATIP (ciliogenesis associated TTC17 interacting protein): enables, IPI with TTC17 PMID:24475127; IPI with KRTAP10-7 PMID:25416956; IPI with KRTAP10-9 PMID:25416956; IPI with KRT31 PMID:25416956; 13 more
- FNBP1L: enables, IPI with DAAM1 PMID:16630611; IPI with WIPF1 PMID:19798448; IPI with WAS PMID:19798448; IPI with ABI1 PMID:19798448; 5 more
- BRCA1: enables, IPI with BARD1 (occurs in nucleus) PMID:10477523; IPI with RB1 PMID:10518542; IPI with VCP PMID:10855792; IPI with ZNF350 (occurs in transcription repressor complex) PMID:11090615; 106 more
- TTPA: enables, IPI with CMTM5 PMID:25416956; IPI with CYSRT1 PMID:32296183; IPI with LEUTX PMID:32296183; IPI with FAM25A PMID:32296183; 39 more
- SUPT7L: enables, IPI with TAF10 PMID:15870280
- ULBP3: enables, IPI with KLRK1 PMID:11754823; IPI with KLRK1 PMID:18544572; IPI with KLRK1 PMID:28559451; IPI with FOS PMID:32814053; 2 more
- GRM7: enables, IPI with RAMP2 (occurs in plasma membrane) PMID:39083597
- AFF1: enables, IPI with MLLT3 PMID:21729782; IPI with UniProtKB:P04608 PMID:22190034; IPI with MLLT3 PMID:23260655; IPI with ARFIP1 PMID:32296183
- SMYD2: enables, IPI with TP53 PMID:17805299; IPI with RB1 PMID:20870719; IPI with TP53 PMID:21782458; IPI with HSP90AB1 PMID:24880080; 6 more
- USF2: enables, IPI with TFAP4 PMID:19505873; IPI with TEAD2 PMID:25416956; IPI with FOS PMID:25416956; IPI with LZTS2 PMID:25416956
- ZNF846: enables, IPI with KRTAP10-7 PMID:25416956
- MLC1: enables, IPI with KCNJ10 PMID:17628813; IPI with UniProtKB:B5DFL0 (occurs in astrocyte) PMID:19931615; IPI with UniProtKB:D4A772 (occurs in astrocyte) PMID:19931615; IPI with UniProtKB:P49655 (occurs in astrocyte) PMID:19931615; 21 more
- RBM41: enables, IPI with HNRNPC PMID:16189514; IPI with RALYL PMID:16189514; IPI with HNRNPC PMID:21516116; IPI with HNRNPC PMID:25416956; 35 more
- PTGDR2: enables, IPI with ANKRD13C PMID:20959461
- DHFR2: enables, IPI with DHFR PMID:33961781; IPI with DHFR PMID:40205054
- TRPV2 (transient receptor potential cation channel subfamily V member 2): enables, IPI with UniProtKB:P0DTC2 PMID:34158856
- PHLDB2: enables, IPI with FLNA PMID:20236936; IPI with AMOTL2 PMID:23525008; IPI with FLNA PMID:26496610
- SSX5: enables, IPI with AGTRAP PMID:25416956; IPI with AGTRAP PMID:29892012; IPI with AGTRAP PMID:31515488; IPI with GOLGA6L9 PMID:32296183; 4 more
- OVOL2: enables, IPI with ZNF526 PMID:32296183
- KIF11: enables, IPI with RARRES1 PMID:21303978; IPI with AGBL2 PMID:21303978; IPI with ARMC5 PMID:28169274
- ANKRD36B: enables, IPI with FAM9B PMID:25416956; IPI with SDCBP PMID:32296183; IPI with TADA3 PMID:32296183; IPI with NDUFB7 PMID:32296183; 12 more
- BABAM2: enables, IPI with BRCC3 PMID:14636569; IPI with TNFRSF1A PMID:15465831; IPI with FAS PMID:15465831; IPI with BABAM1 PMID:16189514; 10 more
- DDX23: enables, IPI with SF3A2 PMID:17332742; IPI with ERBB4 PMID:20858735; IPI with TERF1 PMID:21044950; IPI with ERCC6 PMID:26030138; 5 more
- NVL: enables, IPI with RPL5 PMID:15469983; IPI with MTREX PMID:16782053; IPI with TERT PMID:22226966; IPI with MTREX PMID:26166824; 22 more
- TIPIN: enables, IPI with TIMELESS PMID:17102137; IPI with TIMELESS PMID:17116885; IPI with RPA2 PMID:24126761; IPI with RPA2 PMID:24910198; 5 more
- PLAGL2: enables, IPI with UniProtKB:B7ZLY0 PMID:32296183; IPI with OIP5 PMID:32296183; IPI with BCAS2 PMID:32296183; IPI with RHOBTB3 PMID:32296183; 37 more
- IGHG2 (immunoglobulin heavy constant gamma 2 (G2m marker)): enables, IPI with UniProtKB:Q28109 PMID:16457820
- TMEM41B (transmembrane protein 41B): enables, IPI with VMP1 PMID:30093494; IPI with UniProtKB:A0A142I5B9 PMID:30177828; IPI with ERLIN2 PMID:30352685; IPI with VDAC1 PMID:30352685; 2 more
- FLT4: enables, IPI with KDR PMID:16530705; IPI with KDR PMID:20224550; IPI with KDR PMID:21130043; IPI with VEGFC PMID:21130043; 5 more
- DEGS1: enables, IPI with ARLN PMID:32296183; IPI with SEMA4G PMID:32296183
- ARHGAP6 (Rho GTPase activating protein 6): enables, IPI with MPDZ PMID:36115835; IPI with DLG4 PMID:36115835; IPI with APBA1 PMID:36115835; IPI with TJP1 PMID:36115835; 18 more
- PRICKLE4: enables, IPI with METAP1D PMID:33961781
- P2RY13: enables, IPI with GJA8 PMID:32296183
- SPAG5: enables, IPI with AURKA PMID:18361916; IPI with DCLRE1B PMID:19197158; IPI with CLASP1 PMID:20852589; IPI with KNSTRN PMID:21402792; 53 more
- C1orf116: enables, IPI with HOMER1 PMID:19447967; IPI with HOMER1 PMID:25416956; IPI with HOMER1 PMID:32296183; IPI with HOMER3 PMID:32296183
- NPRL3: enables, IPI with NPRL2 PMID:19521502; IPI with SZT2 PMID:28199315; IPI with NPRL2 PMID:28199315; IPI with NPRL2 PMID:28514442; 2 more
- CLRN3: enables, IPI with HTT PMID:32814053
- PDLIM7: enables, IPI with WWP2 PMID:16189514; IPI with GEM PMID:16189514; IPI with ENKD1 PMID:16189514; IPI with UBQLN4 PMID:16713569; 62 more
- SATB1 (SATB homeobox 1): enables, IPI with CASP6 PMID:18408014; IPI with SUMO1 PMID:18408014; IPI with CTNNB1 PMID:20126258; IPI with UniProtKB:G2XKQ0 PMID:25416956; 3 more
- GRHL3 (grainyhead like transcription factor 3): enables, IPI with PRMT5 PMID:23455924; IPI with PRMT6 PMID:23455924; IPI with RIPPLY1 PMID:32296183; IPI with EAF1 PMID:32296183; 1 more
- STK24: enables, IPI with PDCD10 PMID:16189514; IPI with PDCD10 PMID:17657516; IPI with STRN PMID:18782753; IPI with STRIP1 PMID:18782753; 28 more
- ZNF446: enables, IPI with ZSCAN9 PMID:16189514; IPI with ZNF24 PMID:16189514; IPI with ZNF165 PMID:16189514; IPI with ZNF496 PMID:16189514; 94 more
- CRADD: enables, IPI with CASP2 PMID:11156409; IPI with CASP2 PMID:15073321; IPI with PIDD1 PMID:15073321; IPI with CASP2 PMID:16652156; 19 more
- DCTPP1: enables, IPI with NTAQ1 PMID:16189514; IPI with SDCBP PMID:25416956; IPI with CEP192 PMID:28514442; IPI with NTAQ1 PMID:31515488; 6 more
- ZNF251: enables, IPI with KRTAP10-9 PMID:32296183; IPI with FHL5 PMID:32296183; IPI with TRIM41 PMID:32296183
- NDUFA13: enables, IPI with STAT3 PMID:12867595; IPI with STAT1 PMID:12867595; IPI with NOD2 PMID:15753091; IPI with HTRA2 PMID:17297443; 4 more
- A2M: enables, IPI with KLK13 PMID:14687906; IPI with MRTFA PMID:32814053; IPI with STX11 PMID:32814053; IPI with ERAL1 PMID:32814053; 53 more
- ZFYVE21: enables, IPI with KRT38 PMID:25416956; IPI with TRIM27 PMID:25416956; IPI with KRTAP5-9 PMID:25416956; IPI with KRTAP10-5 PMID:25416956; 26 more
- GPC4: enables, IPI with GPC6 PMID:28514442; IPI with PICK1 PMID:32296183; IPI with GPC6 PMID:33961781; IPI with GPC6 PMID:40205054
- FAM229B (family with sequence similarity 229 member B): enables, IPI with TSSK2 PMID:32296183; IPI with TSSK1B PMID:32296183; IPI with TSSK1B PMID:32707033
- BACE1: enables, IPI with APP (occurs in endosome; occurs in Golgi stack; occurs in lysosome) PMID:10677483; IPI with APP (occurs in endosome; occurs in Golgi stack; occurs in lysosome) PMID:12901838; IPI with PSEN1 (occurs in Golgi apparatus; occurs in endoplasmic reticulum; occurs in plasma membrane) PMID:12901838; IPI with RTN2 PMID:15286784; 28 more
- OTUB1 (OTU deubiquitinase, ubiquitin aldehyde binding 1): enables, IPI with UniProtKB:Q9RI12 PMID:16364312; IPI with FUS PMID:18954305; IPI with RACK1 PMID:18954305; IPI with UBE2D1 PMID:19549727; 83 more
- HACD1: enables, IPI with IL10RA PMID:32296183; IPI with CPLX4 PMID:32296183; IPI with RNF170 PMID:32296183; IPI with TMEM106C PMID:32296183; 2 more
- IRF9: enables, IPI with IFNAR2 PMID:17923090; IPI with STAT2 (occurs in nucleus) PMID:17923090; IPI with STAT2 (occurs in nucleus) PMID:21903422; IPI with STAT2 (occurs in nucleus) PMID:24065129; 3 more
- S100A1: enables, IPI with S100B PMID:10913138; IPI with S100A1 PMID:10913138; IPI with S100P PMID:15171681; IPI with S100B PMID:16189514; 27 more
- ADGRG2: enables, IPI with CFTR PMID:29393851
- PTGR1: enables, IPI with JPH3 PMID:32814053
- ITGA6: enables, IPI with CD151 (occurs in focal adhesion) PMID:10811835; IPI with UniProtKB:O88572 PMID:15466886; IPI with UniProtKB:O88572, UniProtKB:Q62656 PMID:15466886; IPI with ITGB1 PMID:15466886; 11 more
- DGUOK: enables, IPI with DCK PMID:33961781; IPI with DCK PMID:40205054
- COL10A1: enables, IPI with BANP PMID:25416956; IPI with UBQLN1 PMID:25416956; IPI with VSNL1 PMID:32296183; IPI with MESD PMID:32296183; 7 more
- SPCS3: enables, IPI with ATXN1 PMID:25959826; IPI with SEC11C PMID:28514442; IPI with HTT PMID:32814053; IPI with ATXN1 PMID:32814053; 8 more
- MUC17: enables, IPI with UniProtKB:Q9JIL4 PMID:17990980
- CNST: enables, IPI with PPP1CA PMID:19389623; IPI with POT1 PMID:21044950; IPI with PPP1CA PMID:22321011; IPI with ROPN1 PMID:25416956; 18 more
- PRPF39: enables, IPI with TOLLIP PMID:32296183; IPI with FGFR3 PMID:32814053; IPI with CHAT PMID:32814053; IPI with UniProtKB:Q16637 PMID:32814053; 2 more
- DOCK1: enables, IPI with RAC1 PMID:12134158; IPI with ELMO1 PMID:12134158; IPI with RAC1 PMID:15247908; IPI with ELMO1 PMID:15247908; 19 more
- AHCYL2: enables, IPI with AHCYL1 PMID:19220705; IPI with ITPR1 PMID:19220705
- MX1: enables, IPI with UniProtKB:P89522 PMID:15047845; IPI with TRPC3 PMID:15757897; IPI with TRPC4 PMID:15757897; IPI with TRPC6 PMID:15757897; 9 more
- COL9A2: enables, IPI with UniProtKB:Q6FHY5 PMID:32296183; IPI with UBQLN2 PMID:32296183; IPI with UBQLN1 PMID:32296183
- SNX21: enables, IPI with HSF2BP PMID:32296183
- APH1B: enables, IPI with PSEN1 PMID:12297508; IPI with PSEN2 PMID:12297508; IPI with NOTCH1 PMID:15715652; IPI with UniProtKB:A5PKU2 PMID:32296183; 4 more
- CCDC158: enables, IPI with ADRB2 PMID:32814053; IPI with FGFR3 PMID:32814053; IPI with YARS1 PMID:32814053; IPI with GRIN2C PMID:32814053; 3 more
- MAPRE2: enables, IPI with LMO2 PMID:16189514; IPI with MAPRE3 PMID:16189514; IPI with LMO2 PMID:25416956; IPI with TRAF1 PMID:25416956; 32 more
- RAB33A: enables, IPI with RABAC1 PMID:16189514; IPI with RABAC1 PMID:19060904; IPI with UniProtKB:P09022 (occurs in nucleus) PMID:23088713; IPI with ARL6IP1 PMID:25416956; 11 more
- SINHCAF: enables, IPI with HDAC1 (occurs in nucleus) PMID:23752268; IPI with HDAC1 (occurs in nucleus) PMID:26496610; IPI with HDAC1 (occurs in nucleus) PMID:28514442; IPI with ZFP41 PMID:32296183; 3 more
- SMPD3: enables, IPI with EED PMID:20080539
- THTPA: enables, IPI with TLX3 PMID:32296183
- USP6: enables, IPI with CDC42 PMID:12612085; IPI with RAC1 PMID:12612085; IPI with ARF6 PMID:15509780; IPI with UniProtKB:P0DP23 PMID:16127172; 2 more
- TRIM74: enables, IPI with REL PMID:25416956; IPI with HGS PMID:32296183; IPI with OIP5 PMID:32296183; IPI with KRT34 PMID:32296183; 21 more
- ARHGAP33: enables, IPI with FYN PMID:16777849
- BPESC1: enables, IPI with WFS1 PMID:32814053; IPI with GRN PMID:32814053; IPI with HTT PMID:32814053
- BCAM: enables, IDA PMID:24453976; IPI with KLHL2 PMID:25416956; IPI with KLHL2 PMID:25910212; IPI with NOTCH2NLC PMID:32296183; 4 more
- CD207: enables, IPI with CREB3 PMID:25910212; IPI with GRAMD2B PMID:25910212; IPI with SCD PMID:32296183; IPI with ZCCHC12 PMID:32296183; 3 more
- UPF2: enables, IPI with UPF1 PMID:11163187; IPI with UPF3B PMID:11163187; IPI with UPF3A PMID:11163187; IPI with SMG1 PMID:11544179; 36 more
- ATP6V1C2 (ATPase H+ transporting V1 subunit C2): enables, IPI with GOLGA2 PMID:25416956; IPI with PAX6 PMID:32296183; IPI with KRTAP12-2 PMID:32296183; IPI with REL PMID:32296183; 4 more
